# Isolated congenital sclerocornea ORPHA:91490

Organism: Homo sapiens
Source: Enrichr library Orphanet Augmented 2021
Set type: genes associated with a disease
Resource: http://www.orphadata.org/

Genes (101):
- AC009474
- AC114783
- ADAD1 (adenosine deaminase domain containing 1)
- AL031601
- C10orf120 (chromosome 10 open reading frame 120)
- C16orf78 (chromosome 16 open reading frame 78)
- CCER1 (coiled-coil glutamate rich protein 1)
- CLRN2 (clarin 2)
- CLUHP8 (CLUH pseudogene 8)
- CST8 (cystatin 8)
- CUBNP1 (cubilin pseudogene 1)
- CYP11B2 (cytochrome P450 family 11 subfamily B member 2)
- DEFB118 (defensin beta 118)
- FAM231C
- FAM47B (family with sequence similarity 47 member B)
- GJA8 (gap junction protein alpha 8)
- GOT1L1 (glutamic-oxaloacetic transaminase 1 like 1)
- HNF4GP1 (hepatocyte nuclear factor 4 gamma pseudogene 1)
- HTR3D (5-hydroxytryptamine receptor 3D)
- KCNK18 (potassium two pore domain channel subfamily K member 18)
- KIF2B (kinesin family member 2B)
- LELP1 (late cornified envelope like proline rich 1)
- LINC02914 (long independently transcribed non-coding RNA 2914)
- MIPEPP2 (mitochondrial intermediate peptidase pseudogene 2)
- MRE11P1 (MRE11 homolog, double strand break repair nuclease pseudogene 1)
- MROH2B (maestro heat like repeat family member 2B)
- NLRP13 (NLR family pyrin domain containing 13)
- NOBOX (NOBOX oogenesis homeobox)
- NUP210P1 (nucleoporin 210 pseudogene 1)
- OOSP2 (oocyte secreted protein 2)
- OR10A7 (olfactory receptor family 10 subfamily A member 7)
- OR10C1 (olfactory receptor family 10 subfamily C member 1)
- OR10G3 (olfactory receptor family 10 subfamily G member 3)
- OR10H3 (olfactory receptor family 10 subfamily H member 3)
- OR10H4 (olfactory receptor family 10 subfamily H member 4)
- OR10J3 (olfactory receptor family 10 subfamily J member 3 (gene/pseudogene))
- OR10K1 (olfactory receptor family 10 subfamily K member 1)
- OR10W1 (olfactory receptor family 10 subfamily W member 1)
- OR11G2 (olfactory receptor family 11 subfamily G member 2)
- OR1I1 (olfactory receptor family 1 subfamily I member 1)
- OR2A25 (olfactory receptor family 2 subfamily A member 25)
- OR2G3 (olfactory receptor family 2 subfamily G member 3)
- OR2H1 (olfactory receptor family 2 subfamily H member 1)
- OR2J1 (olfactory receptor family 2 subfamily J member 1)
- OR2M7 (olfactory receptor family 2 subfamily M member 7)
- OR2U1P (olfactory receptor family 2 subfamily U member 1 pseudogene)
- OR2Y1 (olfactory receptor family 2 subfamily Y member 1)
- OR4C5 (olfactory receptor family 4 subfamily C member 5)
- OR4D11 (olfactory receptor family 4 subfamily D member 11)
- OR4D5 (olfactory receptor family 4 subfamily D member 5)
- OR4D9 (olfactory receptor family 4 subfamily D member 9)
- OR4K1 (olfactory receptor family 4 subfamily K member 1)
- OR4K2 (olfactory receptor family 4 subfamily K member 2)
- OR4K5 (olfactory receptor family 4 subfamily K member 5)
- OR4M1 (olfactory receptor family 4 subfamily M member 1)
- OR51A3P (olfactory receptor family 51 subfamily A member 3 pseudogene)
- OR51G1 (olfactory receptor family 51 subfamily G member 1)
- OR51V1 (olfactory receptor family 51 subfamily V member 1)
- OR52R1 (olfactory receptor family 52 subfamily R member 1)
- OR5AP2 (olfactory receptor family 5 subfamily AP member 2)
- OR5AZ1P (olfactory receptor family 5 subfamily AZ member 1 pseudogene)
- OR5BS1 (olfactory receptor family 5 subfamily BS member 1)
- OR6C75 (olfactory receptor family 6 subfamily C member 75)
- OR7C2 (olfactory receptor family 7 subfamily C member 2)
- OR7D4 (olfactory receptor family 7 subfamily D member 4)
- OR7E24 (olfactory receptor family 7 subfamily E member 24)
- OR7G2 (olfactory receptor family 7 subfamily G member 2)
- OR8H2 (olfactory receptor family 8 subfamily H member 2)
- OR9Q2 (olfactory receptor family 9 subfamily Q member 2)
- POM121L10P (POM121 transmembrane nucleoporin like 10, pseudogene)
- POM121L3P (POM121 transmembrane nucleoporin like 3, pseudogene)
- PPP1R26P2 (protein phosphatase 1 regulatory subunit 26 pseudogene 2)
- PPP1R26P5 (protein phosphatase 1 regulatory subunit 26 pseudogene 5)
- PRAMEF22 (PRAME family member 22)
- PRAMEF31P (PRAME family member 31, pseudogene)
- PRNT (prion locus lncRNA, testis expressed)
- PRR23B (proline rich 23B)
- PRR30 (proline rich 30)
- SALL1P1 (spalt like transcription factor 1 pseudogene 1)
- SERPINA13P (serpin family A member 13, pseudogene)
- SLC35G4 (solute carrier family 35 member G4)
- SLC9B1P2 (solute carrier family 9 member B1 pseudogene 2)
- SLC9B1P4 (solute carrier family 9 member B1 pseudogene 4)
- SPAG11A (sperm associated antigen 11A)
- SPATA31D3 (SPATA31 subfamily D member 3)
- SPATA31D4 (SPATA31 subfamily D member 4)
- SPATA31D5P (SPATA31 subfamily D member 5, pseudogene)
- SPO11 (SPO11 initiator of meiotic double strand breaks)
- SUN5 (Sad1 and UNC84 domain containing 5)
- TAAR5 (trace amine associated receptor 5)
- TBC1D3P3 (TBC1 domain family member 3 pseudogene 3)
- TEKTL1 (tektin like 1)
- TMEM202 (transmembrane protein 202)
- TMEM225 (transmembrane protein 225)
- TPD52L3 (TPD52 like 3)
- TRIM64C (tripartite motif containing 64C)
- TRIM64DP (tripartite motif containing 64D, pseudogene)
- VN1R10P (vomeronasal 1 receptor 10, pseudogene)
- VN2R1P (vomeronasal 2 receptor 1, pseudogene)
- ZNRF4 (zinc and ring finger 4)
- ZSWIM5P3 (zinc finger SWIM-type containing 5 pseudogene 3)
